acetyl-CoA synthetase activity
Schizosaccharomyces pombe, Gene Ontology annotations

Catalysis of the reaction: acetate + ATP + CoA = acetyl-CoA + AMP + diphosphate.

Identifier: GO:0003987
Synonyms: acetate-CoA ligase activity; acetyl-coenzyme A synthetase activity
Parent terms: is a CoA-ligase activity
Aspect: molecular function
Evidence codes: IBA biological aspect of ancestor; IEA electronic annotation

Genes annotated directly (1):
- acs1 (acetyl-CoA ligase): enables, IEA; IBA
